SLC7A5P2 (Homo sapiens): relations recorded in curated interaction databases

SLC7A5P2 interacts with HNRNPH1 (BioGRID) [PMID 26760575]; TRIM25 (BioGRID) [PMID 29117863]; VIRMA (BioGRID) [PMID 29507755].